Organism: Candida parapsilosis CDC317
Source: Gene Ontology annotations
Aspect: biological process
Evidence codes: IEA electronic annotation

Genes annotated directly (1):
- NRP1 (Nrp1p): acts upstream of or within, IEA

Further genes annotated to more specific terms (2):
- ESA1 (NuA4 histone acetyltransferase complex catalytic subunit)
- SSU72 (RNA polymerase II subunit A C-terminal domain phosphatase)

GO term: regulation of heterochromatin formation
Any process that modulates the frequency, rate, extent or location of heterochromatin formation.
Identifier: GO:0031445
Synonyms: regulation of heterochromatin assembly
Parent terms: is a regulation of gene expression; is a regulation of heterochromatin organization
Regulates: regulates heterochromatin formation
Child terms with annotated genes: positive regulation of heterochromatin formation (1); regulation of siRNA-independent facultative heterochromatin formation (1)
